Set: Oral Dyskinesia
Species: Homo sapiens
Database: Harmonizome dataset DisGeNET Gene-Disease Associations
Link: https://www.disgenet.org/browser/0/1/0/C0454606
Set type: disease
Association: gene-disease associations curated from genetic association studies
Measurement: genetic association by data aggregation from genome-wide association and other genetic association studies

Genes (7):
PDYN, DRD2, HTR2A, PPP1R1B, PENK, OPRM1, CP
